VENLAFAXINE
Homo sapiens, Harmonizome dataset DGIdb Drug Targets 2026

A tertiary amino compound that is N,N-dimethylethanamine substituted at position 1 by a 1-hydroxycyclohexyl and 4-methoxyphenyl group. (Chemical Entities of Biological Interest Ontology, CHEBI_9943)

Link: https://dgidb.org/results?searchType=drug&searchTerms=VENLAFAXINE
Set type: drug
Association: protein-drug associations by data aggregation and curation
Measurement: association by data aggregation

Genes (11):
- GRIK4 (glutamate ionotropic receptor kainate type subunit 4)
- KCNE1 (potassium voltage-gated channel subfamily E regulatory subunit 1)
- GRIA3 (glutamate ionotropic receptor AMPA type subunit 3)
- SLC6A2 (solute carrier family 6 member 2)
- BDNF (brain derived neurotrophic factor)
- SLC6A4 (solute carrier family 6 member 4)
- HTR7 (5-hydroxytryptamine receptor 7)
- GABRQ (gamma-aminobutyric acid type A receptor subunit theta)
- GABRP (gamma-aminobutyric acid type A receptor subunit pi)
- GABRA6 (gamma-aminobutyric acid type A receptor subunit alpha6)
- CYP2D6 (cytochrome P450 family 2 subfamily D member 6 (gene/pseudogene))
